Gene set: triphalangeal thumb
Species: Homo sapiens
Database: Harmonizome dataset HPO Gene-Disease Associations
Description: A thumb with three phalanges in a single, proximo-distal axis. Thus, this term applies if the thumb has an accessory phalanx, leading to a digit like appearance of the thumb. (Human Phenotype Ontology, HP_0001199)
Link: http://compbio.charite.de/hpoweb/showterm?id=HP:0001199
Set type: phenotype
Association: gene-phenotype associations by mapping disease genes to disease phenotypes
Measurement: association by data aggregation

Genes (40):
- BRCA2 (BRCA2 DNA repair associated)
- BRIP1 (BRCA1 interacting DNA helicase 1)
- CHD7 (chromodomain helicase DNA binding protein 7)
- EPHX1 (epoxide hydrolase 1)
- ERCC4 (ERCC excision repair 4, endonuclease catalytic subunit)
- FANCA (FA complementation group A)
- FANCB (FA complementation group B)
- FANCC (FA complementation group C)
- FANCD2 (FA complementation group D2)
- FANCE (FA complementation group E)
- FANCF (FA complementation group F)
- FANCG (FA complementation group G)
- FANCI (FA complementation group I)
- FANCL (FA complementation group L)
- FANCM (FA complementation group M)
- FGF10 (fibroblast growth factor 10)
- FGFR2 (fibroblast growth factor receptor 2)
- FGFR3 (fibroblast growth factor receptor 3)
- GLI3 (GLI family zinc finger 3)
- HOXD13 (homeobox D13)
- KIF7 (kinesin family member 7)
- LMBR1 (limb development membrane protein 1)
- MIPOL1 (mirror-image polydactyly 1)
- MSX2 (msh homeobox 2)
- PALB2 (partner and localizer of BRCA2)
- RAD51C (RAD51 paralog C)
- RPL11 (ribosomal protein L11)
- RPL15 (ribosomal protein L15)
- RPL5 (ribosomal protein L5)
- RPS19 (ribosomal protein S19)
- SALL1 (spalt like transcription factor 1)
- SALL4 (spalt like transcription factor 4)
- SCARF2 (scavenger receptor class F member 2)
- SEMA3E (semaphorin 3E)
- SF3B4 (splicing factor 3b subunit 4)
- SHH (sonic hedgehog signaling molecule)
- SLX4 (SLX4 structure-specific endonuclease subunit)
- SNX3 (sorting nexin 3)
- TBC1D24 (TBC1 domain family member 24)
- TBX5 (T-box transcription factor 5)
